Gene set: SERPINI2
Organism: Homo sapiens
Source: Harmonizome dataset MSigDB Cancer Gene Co-expression Modules
Set type: co-expressed gene
Association: gene-gene associations by co-expression of genes across collections of microarray samples
Measurement: gene expression by microarray or RNA-seq
serpin peptidase inhibitor, clade I (pancpin), member 2. The gene encodes a member of a family of proteins that acts as inhibitors of serine proteases. These proteins function in the regulation of a variety of physiological processes, including coagulation, fibrinolysis, development, malignancy, and inflammation. Expression of the encoded protein may be downregulated during pancreatic carcinogenesis. Alternative splicing results in multiple transcript variants for this gene. [provided by RefSeq, Jan 2013] (NCBI Entrez Gene Database, 5276)
Link: http://www.broadinstitute.org/gsea/msigdb/cards/GNF2_SERPINI2

Genes (25):
AQP8, CEL, CELA2A, CELA2B, CELA3A, CELA3B, CELP, CLPS, CPA1, CPA2, CPB1, CTRB1, CTRC, CTRL, PDIA2, PLA2G1B, PNLIP, PNLIPRP1, PNLIPRP2, PRSS1, PRSS2, PRSS3, PRSS3P2, SERPINI2, SPINK1
